Cell type: Proximal tubule-S1 cell, Kidney
Species: Homo sapiens
Database: CellMarker 2.0
Cell Ontology: CL:1000839
Papers: Multiplexed droplet single-cell sequencing (Mux-Seq) of normal and transplant kidney. American journal of transplantation : official journal of the American Society of 2021 (PMID 34687145)
Tissue: Kidney
Condition: normal

Marker genes (1):
- SLC5A12 (solute carrier family 5 member 12): experiment (PMID 34687145)
